Organism: Homo sapiens
Source: Rat Genome Database disease ontology annotations
Evidence codes: EXP inferred from experiment; IAGP association of genotype and phenotype

Genes annotated directly (5):
- VDR (vitamin D receptor): IAGP from ClinVar PMID:15308610
- ATM (ATM serine/threonine kinase): IAGP from ClinVar PMID:10397742; IAGP from ClinVar PMID:10425038; IAGP from ClinVar PMID:11443540
- RABL3 (RAB, member of RAS oncogene family like 3): IAGP from ClinVar
- MUTYH (mutY DNA glycosylase): EXP from CTD; IAGP from ClinVar; IAGP from OMIM; 58 more
- STK11 (serine/threonine kinase 11): IAGP from ClinVar PMID:25741868

Disease: familial adenomatous polyposis 2
A familial adenomatous polyposis that has material basis in homozygous or compound heterozygous mutation in the MUTYH gene on chromosome 1p34.
Identifier: DOID:0080410
Synonyms: Colorectal Adenomatous Polyposis, Autosomal Recessive; FAP2; multiple colorectal adenomas, autosomal recessive; mutyh-associated polyposis; MUTYH-related attenuated familial adenomatous polyposis; MUTYH-related attenuated familial polyposis coli
Parent terms: is a familial adenomatous polyposis; is a autosomal recessive disease
